Phenotype: Red eye
Species: Homo sapiens
Database: Human Phenotype Ontology gene annotations
Description: A reddish appearance over the white part (sclera) of the eye ranging from a few enlarged blood vessels appearing as wiggly lines over the sclera to a bright red color completely covering to sclera.
Identifier: HP:0025337
Synonyms: Red eyes
Parent terms: is a Abnormality of the vasculature of the eye
Child terms with annotated genes: Conjunctivitis (139); Conjunctival hyperemia (8)

Genes with this phenotype in their diseases (2):
- RECQL (RecQ like helicase): RECON progeroid syndrome (OMIM:620370, 2/3)
- TGFBI (transforming growth factor beta induced): Lattice corneal dystrophy type I (ORPHA:98964, frequent)

Further genes annotated to more specific terms (142):
AAAS, AARS1, ABCA12, AEBP1, AIRE, ALDH3A2, ALOX12B, ALOXE3, AP1B1, AP1G1, ASPRV1, ATP2A2, BLNK, BTD, BTK, BTNL2, C4A, CARS1, CCR1, CD19, CD79A, CD79B, COL17A1, COL7A1, CR2,
CYP4F22, DBR1, DDB2, DKC1, DNASE1L3, DNMT3B, DUX4, DUX4L1, ERAP1, ERCC1, ERCC2, ERCC3, ERCC4, ERCC6, ERCC8, FAS, FBN1, FERMT1, FGF10, FGFR2, FGFR3, FOXC1, FOXC2, FRG1, GATA1,
GJB2, GJB6, GMPPA, GNAS, GSN, GTF2E2, GTF2H5, HLA-B, HLA-DRB1, HLCS, HPD, IARS2, ICOS, IFNGR1, IGHM, IGLL1, IGSF3, IKZF1, IL10, IL12A, IL12A-AS1, IL23R, IRF4, KAT6A, KLRC4,
LBR, LIPN, LRBA, LRP1, LRRC8A, LYN, LYZ, MAB21L1, MAPT, MBTPS2, MEFV, MPLKIP, MTTP, NIPAL4, NLRP1, NLRP3, NOD2, PAX1, PAX6, PIK3CD, PIK3R1, PLG, POLH, PSMB4, PSMB8,
PTCRA, PTPN22, RAG1, RAG2, RNF113A, RNF125, SAMD9, SAT1, SCN9A, SDR9C7, SHMT2, SLC39A4, SMCHD1, SPI1, SPINK5, SREBF1, STAT4, STX11, STX16, SULT2B1, TARS1, TBK1, TCF3, TFRC, TGM1,
TKT, TLR4, TNFRSF13B, TNFRSF13C, TNFRSF1A, TP63, TRAPPC11, TRIM44, UBAC2, UROD, UROS, USB1, VPS33A, WAS, XPA, XPC, ZFX
